Transcription factor: ZNF791 (zinc finger protein 791)
Species: Homo sapiens
Database: ChEA3 tissue library, skin
Content: genes co-expressed with the factor in samples of this tissue

Co-expressed genes (300):
ZNF383, F2RL3, NPFFR1, SAG, CA5A, FRRS1L, C5AR2, NIBAN3, ZBTB8B, RP11-307A17.2, RASGRP3, ZNF556, MORN3, KLB, SLC35E3, ACBD7, TERB1, ZNF382, RP11-169L17.3, C2orf81, ZNF713, SPIB, TSLIG3C, GALR1, AP4S1,
SSTR2, ZNF506, MRPS17P1, ZNF793, RAD51D, SCIMP, FAM227A, RP11-226E21.4, XKR9, TCF23, HCAR1, FCAR, HAMP, OLA1P3, SLC28A2, ZNF844, ZNF774, CATSPERG, CFAP92, ZNF766, SLC60A2, MCF2L2, CTCFL, WDR31, RP11-286N22.8,
C2orf92, KIR3DX1, MPLKIP, DMAC2L, RP11-153M7.3, MEFV, TMEM213, TOGARAM2, NUGGC, ZNF169, YWHAQP5, RPS6KA5, AC073065.3, CRX, P2RX5-TAX1BP3, CYP1A2, TMEM266, STMND1, ZNF557, CLNK, AC110926.4, RP11-15G8.1, MDM4, DACT3, FAM221A,
BCL2L15, ZNF788P, IL12RB1, PTGES3L, TRIM73, RP11-586D19.1, A1BG, NCMAP, HYPK, PDE4C, PDZD7, SCAND2P, IZUMO2, EYS, KCNA7, ZNF665, ZNF674, IGSF6, ZNF785, ELOCP33, ATP1A4, RNF125, LAIR1, HINFP, SLC11A1,
CDC20B, RILPL1, RP11-624J6.2, CHRNA7, SFXN2, SRARP, EML6, AP006285.1, AP006285.2, ZNF660, ZNF554, SYT5, CTD-2521M24.4, ZNF891, RP5-1000K24.2, ARL11, PDE6A, CTRC, XPNPEP3, PPP5D1P, SPATA6L, PKD1L2, LRRC57, LY9, ZNF8,
FBXO27, KIF6, ZC3H8, SLC26A8, TPTE2P2, CTC-281F24.3, SLC52A1, ZNF385C, GTF2IRD2, ZNF829, SPACA6, GLIPR1L2, SLC19A3, ABHD1, PLEKHD1, ST8SIA5, KCNG4, USP8, CYP27C1, CHST12, POU5F2, CRYBB2P1, RP11-44F14.1, PRR19, USHBP1,
GEMIN6, CEP112, CDKL5, ADGRD2, NLRP12, ZNF789, CFAP97D1, RP11-153I24.5, ZNG1A, DHODH, ZBTB8A, RHBG, ZNF26, CEACAM22P, PCDHA4, CATSPERB, MTFMT, MYT1L, CNKSR3, PTCHD1, C8orf34, CCDC30, HERC2P8, ZNF620, CHST6,
NWD1, LSM8, SPN, AC016712.1, ZBTB25, TMC2, LRRC74B, TMEM116, RP11-77H9.1, NMNAT1, AC008132.13, HERC2P5, ZIM3, ZNF101, C4BPB, GYG2P1, LINC02210, TMEM192, AC156455.2, ZKSCAN3, CLLU1, METTL2B, SLC14A2, TMEM236, ZNF431,
GPR82, GRM6, CCDC198, FBXL18, HMGB1P8, COL28A1, SCAI, EFCAB12, MAPT, L2HGDH, SLC25A16, ASB18, AKAP5, RP1L1, IYD, C5AR1, SLC27A5, CAPS, PSPN, IZUMO1, RSPH3, SCN3B, LYRM7, SYNPO2L, SMIM31,
PTGR2, OPRD1, ANXA13, FFAR4, LINC02898, SLC1A6, ZNF19, LILRA6, ACSM2B, SERPINA10, SLC5A5, OR51E2, ZNF154, ABHD18, RNF115, C4orf36, LASP1NB, RP11-346I3.2, PRR23C, ADAM3A, BNIP3P28, MTO1, MBD5, RP11-809N15.3, THAP6,
SLC4A8, RP11-270M14.1, TLCD2, ZNF726, FBXO24, ZNF345, EFCAB3, MSANTD1, ZFP14, MGAT4C, ZNF765, NPAP1, C12orf76, DGKB, RP11-390M11.1, PNLIPP1, POLN, AC005281.1, TVP23C, RPLP0P2, RP11-44D5.1, ZNF599, NKAP, RP11-111M22.2, RP11-566K19.12,
C1orf167, SULT2A1, ZNF814, DRC8, MRLN, SVOP, LCN15, MOBP, FAM186A, CACNG8, FAM153CP, SLC36A2, KLRD1, ZNF716, KCTD19, SCN11A, HRH4, RP11-583F2.1, TLR10, ZNF587, BTNL9, FCRL2, TMEM105, KLHL35, PDCD6IPP2
